endocytic vesicle
Homo sapiens, Harmonizome dataset GO Cellular Component Annotations 2015

A membrane-bounded intracellular vesicle formed by invagination of the plasma membrane around an extracellular substance. Endocytic vesicles fuse with early endosomes to deliver the cargo for further sorting. (Gene Ontology, GO_0030139)

Link: http://amigo.geneontology.org/amigo/term/GO:0030139
Set type: cellular component

Genes (100):
ABCA1, ADAM8, AMBRA1, AMN, AMOT, ANXA11, APOA1, ARF6, ARRB2, ATG14, BECN1, CCL2, CD207, CD36, CLCN3, CORO1A, CTLA4, CUBN, DAB2IP, DPP4, DRD2, DRD3, DVL2, DYSF, ECPAS,
EHD3, FFAR4, FLOT2, FMNL1, GIPC1, GOLIM4, HYAL2, IGF2R, ITGAV, ITGB5, ITSN1, KIF5B, LCK, LMBRD1, LPAR1, LPAR2, LRP2, MTSS1, MYO1E, MYO6, NCF1, NCF2, NCF4, NLGN3, OCLN,
PIK3C2B, PIK3C3, PLD1, PLD4, PLEKHG5, RAB11A, RAB11B, RAB11FIP4, RAB13, RAB14, RAB17, RAB20, RAB22A, RAB23, RAB24, RAB31, RAB32, RAB34, RAB35, RAB38, RAB39A, RAB43, RAB5A, RAB5B, RAB5C,
RAB7A, RAB7B, RAB8A, RAB8B, RAB9A, RAB9B, RABEP1, RALA, RAPGEF2, RAPGEF6, SFTPD, SLAMF1, SNX3, SRGAP2, STX12, STX7, SYK, TF, TIRAP, TLR7, TLR9, UNC93B1, UVRAG, VAMP7, VPS11
